CellMarker 2024
Organism: Homo sapiens
Source: Enrichr
Each entry lists marker genes of a cell type.

## T Cell Spleen Human
Genes: PTPRC, CD4, CX3CR1, CXCR3, CXCR6, CXCR5, CD3D

## T Follicular helper(Tfh) Cell Blood Human
Genes: CD4, CXCL13, MME, CXCR3, CXCR5, CCR6, PDCD1, ICOS

## T Follicular helper(Tfh) Cell Lymph Human
Genes: CD4, CXCL13, BCL6, MME, CXCR5, PDCD1, CCR5, ICOS

## T Follicular helper(Tfh) Cell Lymphoid Tissue Human
Genes: CXCL13, CXCR3, CXCR5, CCR6, ICOS

## T Follicular helper(Tfh) Cell Peripheral Blood Human
Genes: CD4, CXCL13, CXCR3, CXCR5, CCR6, PDCD1, TIGIT, ICOS

## T Follicular helper(Tfh) Cell Spleen Human
Genes: GPR183, LTB, CXCR5, PDCD1, ICOS

## T Helper 1(Th1) Cell Blood Human
Genes: CD4, IFNG, CXCR5, CCR6, CCR4

## T Helper 17(Th17) Cell Blood Human
Genes: IL17A, IL22, CD4, IL6, KLRB1, RORC, CCR6

## T Helper 2(Th2) Cell Blood Human
Genes: CD4, CXCR3, TAF1B, CCR6, IFIT2, IFIT3

## T Helper 2(Th2) Cell Skin Human
Genes: LMAN1, RELN, COL5A1, FGFR1, NCAPG, KIAA0319, ABO

## T Helper 2(Th2) Cell Uterine Cervix Human
Genes: CD274, CXCL12, CXCR4, PECAM1, EPHB2

## T Helper Cell Kidney Human
Genes: CD52, IL32, NCOR2, CCR7, CD40LG, CD3E, CD3D, IL7R

## T Helper9 (Th9) Cell Undefined Human
Genes: IL4, IL10, IL9, IRF4, STAT6, GATA3

## T helper(Th) Cell Blood Human
Genes: CD4, IL2RA, CXCR5, WAS, IL6ST, CD3E, KIR2DL4, ZFP36L2

## T helper(Th) Cell Lymph Human
Genes: TOX2, TBX21, PRDM1, KLRB1, CCR6, GATA3, CD200

## T helper(Th) Cell Skin Human
Genes: CD4, CXCL13, MME, CXCR3, ITGAX, CCR6, PDCD1, CCR4

## Thymic Epithelial Cell (TEC) Thymus Human
Genes: CXCL12, KRT5, PRSS16, KRT8, FOXN1, PSMB11, DLL4

## Thymus Seeding Progenitor (TSP) Thymus Human
Genes: CD53, HOXA10, CD164, HOXA9, LTB, CCR7, EVL, HOPX

## Tissue Resident Memory T(TRM) Cell Ectocervix Human
Genes: ITGA1, ITGB2, ITGB1, ITGAE, S1PR1, ITGB7, CD69, ITGAL

## Tissue Resident Memory T(TRM) Cell Peripheral Blood Human
Genes: DUSP4, ITGAE, CXCR6, FASLG, NUSAP1

## Tissue Resident Memory T(TRM) Cell Undefined Human
Genes: ITGA1, ITGAE, CCL4L2, GZMB, CCL5, CXCR6, CD69

## TolDC-induced Regulatory T Cell Peripheral Blood Human
Genes: ENTPD1, CD28, CD38, PDCD1, ICOS

## Tonsil Cell Tonsil Human
Genes: ENTPD1, NT5E, RB1, FAS, CD38

## Trophectoderm Cell Placenta Human
Genes: SOX4, CLDN10, S100A6, FGFR4, GATA2, POU5F1, TBX3

## Trophoblast Cell Placenta Human
Genes: KRT17, ITGB4, ITGA2, KRT23, ITGA6

## Tumor Associated Macrophage (TAM) Brain Human
Genes: PTPRC, IL10, CX3CR1, CCL2, CD68

## Tumor Associated Macrophage (TAM) Liver Human
Genes: C1QB, C1QA, GPNMB, SLC40A1, TREM2

## Tumor-infiltrating Regulatory T Cell Lung Human
Genes: CD83, CCRL2, TNFRSF9, TIGIT, ICOS

## Ureteric Bud Cell Fetal Kidney Human
Genes: RET, MMP7, KRT18, NMU, KRT8, LAMA1

## Urothelium Cell Kidney Human
Genes: UPK1B, KRT5, S100P, NECTIN4, TP63

## Vascular Cell Lung Human
Genes: BMPR2, FLT1, CCL21, VWF, PECAM1, ADGRL4

## Vascular Endothelial Cell Eye Human
Genes: EFNB2, FLT1, VWF, KDR, EPHB4

## hMSC-treated B Cell Bone Marrow Human
Genes: CD5, CD40, CR2, CD27, CD38, PPP1R9B, FCER2

## lmmLeydig Cell Testis Human
Genes: NR2F2, IGF1, IGF2, DLK1, SFRP1, DCN

